Organism: Canis lupus familiaris
Source: miRDB v6.0 (part 1 of 2)
Method: targets predicted by MirTarget, scored from 50 to 100; a score above 80 is most likely real

Predicted targets, score 80 to 90 (362):
HTR1E, FAM107B, INO80D, UBAP1L, GPATCH11, JAKMIP2, LOC610164, TASOR, H2AZ2, MED6, MEIS3, VCF1, PDZD7, BCDIN3D, ERBB4, NAALADL2, GATA3, FBXO7, C31H21orf91, BICD2, SLC35E1, SOCS2, CEP120, RUFY3, STARD13,
SLC60A1, POLR3G, CFAP43, MAP1LC3B, DMXL2, LMO3, ATP6V1E1, CYSLTR2, HECTD1, NDRG4, TCHP, ATP1B1, POGLUT3, ADHFE1, FBXO32, DOC2A, ANKRD12, RLIM, C1H18orf54, ULK2, KLHL28, KCTD8, RASGEF1C, MXI1, CLSTN3,
GPC5, MAPK10, CEP170, RPRD2, ALAD, NIPSNAP2, LRP1B, BAZ1A, ATP6V1B2, DNAAF19, PLEKHA7, VEGFA, MED23, PSD3, DIAPH1, CRYGS, CHRM5, FOXJ3, ADCY9, AZI2, CILK1, SNX27, MAPK8, KRT222, NAP1L1,
CD300E, SATB2, ERCC6, THAP5, LRRTM4, ATG4A, ZNF793, HORMAD1, TRAK2, TMTC4, VSTM2A, ETFRF1, CYP2E1, PAK6, FGF14, LANCL3, SUV39H1, ATRN, LRRC8C, MACIR, KCNN3, DIS3, UBE2D1, RALGPS1, TRIM32,
TPP2, SCN2A, CSRNP2, DOP1A, PLEKHG1, TPD52L3, BPNT2, BCL9, GABRA6, SHISAL2B, SLC16A14, SOWAHA, DDX10, TRPC4, CPPED1, WASF2, BLOC1S2, BLID, VPS26B, CHCHD6, PARP6, TRIM44, DZIP1, BTF3L4, PARD3B,
TRDMT1, EPHA6, FAAP24, MEF2C, MFAP3L, ATP8B1, LOC100688626, TRIM23, VSIG10, RAB6A, STX16, SLC35F1, GABRA5, RNF144B, RAB27B, GRIA4, RPP38, CPSF2, ARHGEF38, EDIL3, CDH12, BOC, BMPER, LIN54, PXDNL,
LOC611915, ADAM22, TOMM34, TAB3, ZNF74, CYBRD1, ADPGK, FAM168A, GNG10, ITPRID2, PLD5, CSTF3, METTL23, STRAP, PCDH9, MCU, RBMX, ABHD13, UBE4A, ZNF772, LOC102153942, TINAG, BLTP3A, HNRNPUL1, CLIC2,
ST3GAL6, LPCAT1, CDC14B, LRGUK, YAE1, HYAL2, CCNT2, INTS4, PDK4, CTH, UGDH, NBEAL1, GPR155, MSANTD2, CDC42SE2, EFR3A, ZFHX3, EIF3J, ALG2, NOCT, PLAGL2, CNTNAP2, DNAH7, LMX1A, PLPPR4,
PDPK1, C13H8orf76, ARFGEF3, DDX3X, FBN1, TRMT9B, EEF1A1, UHRF1, WDFY3, PRKCI, SPTBN1, SPECC1, RARB, IBTK, DCPH1, TSLIG3A, ALCAM, ABRA, EXOC5, COL2A1, HMBOX1, CNTN6, PTAR1, UBL3, PRLR,
RABGEF1, PTPN4, LRRC8B, CNTN1, ABL2, CEP85L, MOBP, DYNC1I2, SLC35E2, MX2, ABCC9, RNF212B, SRGAP3, VGLL4, PTGER2, NLGN4X, MECR, ASH1L, PRKD3, RGS9BP, ABI2, MRPL53, ACSL1, LRRC2, LOC106559928,
IGFBP4, HPS3, MTHFSD, TMX3, TRPC6, SCARB1, PUM1, KLHL23, ABCA1, JPH1, SYT10, UBA2, SORT1, PDGFD, NLK, PARP8, NPY2R, SMAD5, NHSL1, PKP2, CHD6, ZNF277, NCOR1, VDAC2, MBLAC2,
TMEM100, ZC3H12C, CEP15, PDK1, RNF166, HIC2, ICOS, MTX3, NHLRC2, RHOT1, SPMIP2, SLC38A1, LOC479185, ZNF804B, TAF8, ADAM28, MYBL1, SIPA1L1, IRAG1, MXD1, SLC35G2, GNAO1, MTHFD2, ACTA1, ZBTB47,
LOC102153707, TMEM14C, LOC478184, MOV10, LBH, TMEM135, FAP, SNX3, FGFR1, EVI2B, POGLUT1, RAC2, YBX3, ZNF451, TRMT6, CBL, ARK2N, VPS37A, COPS2, RAB23, REST, LOC489516, GFRA1, SH2D1B, C33H3orf38,
PLAG1, PARN, ELF2, ALDH1A3, TRIM45, APOLD1, GRIK2, CAMK1D, CENATAC, FAF2, SEMA3A, ZNF24, ADO, MAP3K5, PAX9, TAOK3, LOC102156193, TRIM16, LOC481033, ITGB8, PLSCR4, SULT1C3, TMEM87A, PDE10A, GPR146,
NCK1, LONRF3, LOC484559, UBE2Q1, TMEM169, NAV3, EDF1, IFGGB1, SPINK2, MS4A14, KCNH5, NDUFA1

Predicted targets, score 90 to 100 (511):
TRIM55, FGD4, SLC5A3, ANGEL2, GASK1B, CYLD, CHIC1, AKAP5, ARPP21, SNX9, GLUL, DCP1A, UBE2A, EIF4EBP2, MAP2K7, DCLK1, YWHAE, ABCA6, KLHL5, ZNF22, GPR180, ROBO1, INTS10, NAV1, TENM2,
NARS1, PAFAH1B1, TEAD1, SLC10A4, FMN1, KLF6, TRAM1L1, DUSP10, ELL2, RNF6, TRAT1, FAM227A, UNC5D, RUBCN, TRIM66, PRICKLE1, HYCC2, TMOD2, CUX2, FAM133A, CRIM1, COL23A1, SINHCAF, PGRMC2, PAK3,
SCN1A, ZNF385D, LSAMP, EGLN1, NRP2, ACER2, KCNS2, C34H3orf70, MIDEAS, TOPORS, ATF6, KITLG, PLAAT3, FGD6, ICA1L, FBH1, TENT4B, SLC5A7, TOMM70, ARMC8, DESI1, ARHGAP6, CSDE1, CTNNAL1, RPGRIP1,
CRIPT, XPR1, AHI1, PRTG, ATOSB, AP4S1, KCNQ3, SLC24A2, LOC490151, IPO7, KCND2, MYCT1, MAMDC2, VPS13B, ZDHHC14, ATP2B4, B3GNT5, FSD1L, LAMP2, ARHGAP5, SAP30L, ATP6V1A, TMEM167A, NTRK2, NAP1L5,
TFAM, PPP3CC, FRMD4B, CREBRF, ERN1, ACER3, HLCS, CSNK1G3, FNTB, NPEPPS, PATL1, KLHL24, CBX6, MED28, HOXA7, ABTB3, HNRNPA0, CTXN3, ATXN1, MID1, LRRTM1, SPAG9, RBMS1, NLGN1, HLF,
PPIL3, LOC102155917, PPP4R3B, ZBTB2, PIK3CA, JAGN1, PTPRB, HNRNPA2B1, DDHD1, FAXC, POU2F2, RFX7, H2BC7, ARIH1, LRRC4C, CDH2, NEDD4, RREB1, CYRIA, CDC42EP3, HOOK1, PIK3IP1, FOXP1, ZBTB35, C8A,
KPNA5, CACNB2, SULT1D1, ABHD17B, TFAP2D, ACTN1, TENT5C, PLXDC2, COL19A1, UBFD1, APOOL, CEP76, RNASE12, PAK4, RBM39, MEIOC, PITPNB, OSBPL6, HECTD2, MRTFA, NOP16, PLCXD3, NCOA2, BCL2, KLF12,
FCHSD2, EREG, NFIC, CDC50A, INHBA, TTBK2, KIF24, HOXC6, FOXA2, UBE2H, SLU7, CADM1, FZD3, RNASEL, NR4A2, STEAP2, MAP3K2, RAB33B, FNDC5, SLITRK1, FOXN3, TM4SF18, SEMA6D, GK5, NHS,
UBE2R2, NSD3, MXD4, TMTC3, ARRDC3, MRPL16, MAP3K21, MTF1, MBNL2, TSR2, FBXL14, CDC42BPA, FGF13, ELAVL4, FADS1, STMN2, PARP11, NEK10, BCAT1, NCALD, ACTN4, NOD2, TMEM245, ETV1, TGFB2,
EPHA7, ATP6V0A2, PTPRD, C1QTNF7, BBX, SPIC, GALNT15, NRXN2, PPP2CB, CAMTA1, ANKRD34B, CYYR1, LMLN, CBR4, SSPN, MTMR6, RMI1, YPEL3, GPATCH8, LDOC1, RERE, IKZF2, MAB21L1, RAPGEF4, OTX1,
MAGI3, BASP1, MCL1, SMNDC1, GCNT1, OSBPL8, TNRC6C, CDK4, MYOCD, OTUD7B, NMUR2, RBM41, IFFO2, KIF11, KLHL1, PIKFYVE, BAZ2B, ROBO2, H3C7, TOB2, SPAST, NFIA, P2RY13, TSPAN2, SLC7A14,
ZNF503, RICTOR, BICC1, LHX9, COL11A1, CNTN5, FBXW11, GRM5, RFX3, GLIS3, PTPN21, DESI2, ZFAND4, CADM2, LRRC4, PRKG1, TDRD6, MMP21, WNK1, FAR2, SLITRK4, GABRB1, CD28, KCNB1, CHL1,
LPGAT1, SEZ6L, DDX18, ATL3, G3BP1, SERINC3, SYNE2, SPTSSB, PRDM1, SEMA3C, NOL4, LRRTM3, HPGDS, ZNF550, PCMTD1, TMTC1, TBP, TENT5A, CDK2, CNOT4, MMGT1, TMPRSS4, TMEM106B, NKTR, COL6A1,
F2R, PABPC1, ITGBL1, BRINP2, FLRT2, LOC611724, RANBP3L, EMX2, ADGRL3, TMED5, THSD7A, OSBPL11, STC1, BICRAL, KRT26, HMCN1, USP32, WWTR1, IGF2BP2, KLHL31, ZNF281, NIPAL1, DMD, NFIB, MED14,
DUSP6, CARF, UBE4B, SPTLC2, SECISBP2L, MARCHF6, TMCC1, TRPS1, RFT1, MCFD2, NFAT5, TERF2, FKBP7, RASAL2, PTCHD4, PRKAA2, PHF13, SENP5, E2F3, NKAIN3, XPO7, CREG2, SPATS2L, KCTD1, ABHD18,
CKAP2L, TMEM260, RBBP5, RPN1, RBFOX1, OPALIN, EPHB2, RTKN2, WIPF2, REV3L, GRIA3, NRXN1, RASGRP3, RAB11FIP2, ACSM3, ADCY5, PLEKHA5, NME5, ATP2B1, FNDC9, PKIB, LOC489976, CCSER2, CYCS, ZBTB33,
B4GALT6, ZNF462, CNOT6L, ANKRD6, SIMC1, DYNLT3, ACSL4, KCNT2, HOXA2, THUMPD1, TBL1XR1, RALGPS2, SMOC2, LOC476356, TTC33, TCF20, FGF10, EFCAB5, ONECUT2, CDK14, KCNJ6, XPO1, LOC607149, SRSF5, MTA1,
CUL3, CCNYL1, RB1CC1, LOC102156002, OGN, TMEM178B, ERRFI1, RPP25, FOXF1, STAG2, METTL9, ZNF827, SLC16A6, BTG2, ADGRL1, FUT8, FBXW7, SGK2, RGS20, SARAF, NOS2, FKBP5, NCAM1, LRRC8A, LRRK2,
CBLN2, EIF4B, RBFOX2, JADE1, C11H5orf24, PRRX1, PLEKHS1, GSK3B, PURA, LRP12, NR2C1, AR, ZMYND8, LRRC71, CLCN2, IFT20, VCP, ZC3HAV1, DENND4C, RAD18, SPOP, FAM8A1, ZMAT4, SCAF11, TOX,
ZNF641, GMEB1, ATP13A4, COQ2, SEC22A, RRM2B, XPO4, C12H6orf89, KIAA0319, MOSMO, SYT16, MSL1, SORBS2, CAPRIN1, GRID2, ARHGEF33, PKP4, ZBTB5, MACO1, ZMYND11, KPNB1, VAPA, REPS2, LYSMD3, MAPK1IP1L,
TAOK1, EGR1, DUOXA1, DPH2, ELAVL2, RNGTT, TLNRD1, ELOVL6, KMT5B, EML4, ARID5B

Transcript models since retired from RefSeq, score 80 or more (1713):
XM_003431442 XM_003431530 XM_003431647 XM_003431836 XM_003431951 XM_003432014 XM_003432034 XM_003432101 XM_003432483 XM_003432556 XM_003433287 XM_003433667 XM_003433743 XM_003434067 XM_003434068 XM_003434072 XM_003434315 XM_003434754 XM_003435000 XM_003435066 XM_003435472 XM_003435479 XM_003435551 XM_003435552 XM_003639154
XM_003639290 XM_003639379 XM_003639531 XM_003639652 XM_003639968 XM_003640029 XM_003640308 XM_005615269 XM_005615270 XM_005615385 XM_005615387 XM_005615388 XM_005615440 XM_005615452 XM_005615507 XM_005615509 XM_005615513 XM_005615565 XM_005615566 XM_005615603 XM_005615604 XM_005615605 XM_005615606 XM_005615607 XM_005615609
XM_005615611 XM_005615636 XM_005615663 XM_005615687 XM_005615843 XM_005615908 XM_005615911 XM_005615912 XM_005615913 XM_005615917 XM_005615922 XM_005615923 XM_005615928 XM_005615987 XM_005615988 XM_005616603 XM_005616773 XM_005616784 XM_005616785 XM_005616786 XM_005616787 XM_005616788 XM_005616789 XM_005616790 XM_005616792
XM_005617078 XM_005617079 XM_005617080 XM_005617081 XM_005617082 XM_005617089 XM_005617105 XM_005617202 XM_005617207 XM_005617273 XM_005617274 XM_005617335 XM_005617371 XM_005617372 XM_005617469 XM_005617571 XM_005617672 XM_005617675 XM_005617677 XM_005617679 XM_005617680 XM_005617898 XM_005618099 XM_005618100 XM_005618102
XM_005618104 XM_005618105 XM_005618106 XM_005618107 XM_005618108 XM_005618124 XM_005618166 XM_005618167 XM_005618168 XM_005618186 XM_005618187 XM_005618188 XM_005618190 XM_005618225 XM_005618241 XM_005618245 XM_005618246 XM_005618291 XM_005618292 XM_005618293 XM_005618294 XM_005618295 XM_005618571 XM_005618573 XM_005618591
XM_005618605 XM_005618606 XM_005618607 XM_005618608 XM_005618609 XM_005618610 XM_005618617 XM_005618628 XM_005618655 XM_005618657 XM_005618773 XM_005618875 XM_005619004 XM_005619069 XM_005619070 XM_005619071 XM_005619201 XM_005619226 XM_005619241 XM_005619378 XM_005619379 XM_005619424 XM_005619425 XM_005619448 XM_005619491
XM_005619492 XM_005619493 XM_005619494 XM_005619495 XM_005619496 XM_005619497 XM_005619498 XM_005619500 XM_005619502 XM_005619503 XM_005619809 XM_005619810 XM_005619811 XM_005619847 XM_005619853 XM_005620047 XM_005620180 XM_005620209 XM_005620210 XM_005620211 XM_005620305 XM_005620658 XM_005620659 XM_005620758 XM_005620759
XM_005620767 XM_005620768 XM_005620926 XM_005621399 XM_005621401 XM_005621402 XM_005621403 XM_005621404 XM_005621412 XM_005621511 XM_005621512 XM_005621528 XM_005621852 XM_005621853 XM_005621881 XM_005621883 XM_005621886 XM_005621887 XM_005621889 XM_005621952 XM_005622209 XM_005622263 XM_005622275 XM_005622360 XM_005622377
XM_005622378 XM_005622446 XM_005622447 XM_005622448 XM_005622602 XM_005622620 XM_005622625 XM_005622916 XM_005623081 XM_005623186 XM_005623187 XM_005623188 XM_005623190 XM_005623191 XM_005623192 XM_005623193 XM_005623195 XM_005623196 XM_005623314 XM_005623360 XM_005623392 XM_005623441 XM_005623479 XM_005623486 XM_005623489
XM_005623595 XM_005623597 XM_005623598 XM_005623599 XM_005623601 XM_005623602 XM_005623604 XM_005623605 XM_005623606 XM_005623631 XM_005623718 XM_005623733 XM_005623737 XM_005623743 XM_005623793 XM_005623794 XM_005623887 XM_005624130 XM_005624135 XM_005624256 XM_005624306 XM_005624392 XM_005624393 XM_005624394 XM_005624395
XM_005624526 XM_005624527 XM_005624528 XM_005624529 XM_005624530 XM_005624535 XM_005624898 XM_005624900 XM_005624903 XM_005624930 XM_005624931 XM_005624991 XM_005625132 XM_005625236 XM_005625264 XM_005625380 XM_005625443 XM_005625532 XM_005625606 XM_005625607 XM_005625608 XM_005625680 XM_005625681 XM_005625682 XM_005625683
XM_005625684 XM_005625914 XM_005625915 XM_005625916 XM_005626065 XM_005626094 XM_005626103 XM_005626115 XM_005626122 XM_005626139 XM_005626447 XM_005626448 XM_005626449 XM_005626452 XM_005626454 XM_005626455 XM_005626456 XM_005626457 XM_005626458 XM_005626459 XM_005626529 XM_005626569 XM_005626602 XM_005626651 XM_005626654
XM_005626666 XM_005626667 XM_005626679 XM_005626681 XM_005626685 XM_005626687 XM_005626758 XM_005626789 XM_005626866 XM_005626959 XM_005626961 XM_005627034 XM_005627035 XM_005627037 XM_005627039 XM_005627201 XM_005627204 XM_005627205 XM_005627282 XM_005627283 XM_005627347 XM_005627476 XM_005627478 XM_005627563 XM_005627569
XM_005627570 XM_005627571 XM_005627600 XM_005627633 XM_005627673 XM_005627674 XM_005627837 XM_005627943 XM_005628242 XM_005628243 XM_005628244 XM_005628297 XM_005628388 XM_005628465 XM_005628466 XM_005628493 XM_005628495 XM_005628562 XM_005628575 XM_005628606 XM_005628664 XM_005628665 XM_005628666 XM_005628697 XM_005628793
XM_005628821 XM_005628822 XM_005628844 XM_005628897 XM_005628898 XM_005628899 XM_005628961 XM_005628962 XM_005628994 XM_005628995 XM_005629006 XM_005629109 XM_005629168 XM_005629169 XM_005629173 XM_005629178 XM_005629180 XM_005629223 XM_005629260 XM_005629339 XM_005629436 XM_005629500 XM_005629501 XM_005629502 XM_005629619
XM_005629632 XM_005629634 XM_005629749 XM_005629850 XM_005629851 XM_005629852 XM_005629853 XM_005629855 XM_005629857 XM_005629913 XM_005629914 XM_005629925 XM_005629926 XM_005629935 XM_005629988 XM_005629989 XM_005630010 XM_005630012 XM_005630129 XM_005630214 XM_005630329 XM_005630339 XM_005630351 XM_005630591 XM_005630707
XM_005630992 XM_005630993 XM_005631000 XM_005631053 XM_005631099 XM_005631100 XM_005631101 XM_005631457 XM_005631464 XM_005631520 XM_005631521 XM_005631522 XM_005631523 XM_005631524 XM_005631525 XM_005631526 XM_005631527 XM_005631528 XM_005631530 XM_005631531 XM_005631532 XM_005631533 XM_005631534 XM_005631651 XM_005631761
XM_005631764 XM_005631782 XM_005631784 XM_005631785 XM_005631787 XM_005631791 XM_005631792 XM_005631807 XM_005631906 XM_005631964 XM_005631991 XM_005632030 XM_005632149 XM_005632151 XM_005632216 XM_005632220 XM_005632256 XM_005632260 XM_005632267 XM_005632268 XM_005632294 XM_005632512 XM_005632952 XM_005633015 XM_005633017
XM_005633018 XM_005633019 XM_005633021 XM_005633297 XM_005633298 XM_005633299 XM_005633317 XM_005633362 XM_005633380 XM_005633525 XM_005633526 XM_005633528 XM_005633529 XM_005633672 XM_005633682 XM_005633820 XM_005633832 XM_005633833 XM_005633834 XM_005633835 XM_005633836 XM_005633847 XM_005633958 XM_005634019 XM_005634147
XM_005634149 XM_005634153 XM_005634154 XM_005634155 XM_005634213 XM_005634214 XM_005634301 XM_005634332 XM_005634333 XM_005634334 XM_005634342 XM_005634343 XM_005634344 XM_005634469 XM_005634491 XM_005634546 XM_005634649 XM_005634691 XM_005634692 XM_005634712 XM_005634807 XM_005634847 XM_005634919 XM_005634968 XM_005635020
XM_005635070 XM_005635073 XM_005635081 XM_005635132 XM_005635181 XM_005635182 XM_005635382 XM_005635472 XM_005635660 XM_005635714 XM_005635715 XM_005635717 XM_005635886 XM_005636099 XM_005636102 XM_005636103 XM_005636104 XM_005636469 XM_005636618 XM_005636665 XM_005636674 XM_005636710 XM_005636712 XM_005636750 XM_005636762
XM_005636806 XM_005636819 XM_005636951 XM_005636994 XM_005637010 XM_005637097 XM_005637103 XM_005637129 XM_005637130 XM_005637186 XM_005637263 XM_005637313 XM_005637314 XM_005637315 XM_005637316 XM_005637319 XM_005637356 XM_005637367 XM_005637483 XM_005637762 XM_005637877 XM_005637882 XM_005637941 XM_005637942 XM_005637944
XM_005637947 XM_005637948 XM_005637949 XM_005637950 XM_005637951 XM_005637952 XM_005637953 XM_005637961 XM_005637963 XM_005637973 XM_005637978 XM_005637979 XM_005637981 XM_005637983 XM_005637984 XM_005637985 XM_005638006 XM_005638007 XM_005638026 XM_005638045 XM_005638046 XM_005638058 XM_005638127 XM_005638142 XM_005638143
XM_005638144 XM_005638154 XM_005638156 XM_005638189 XM_005638236 XM_005638318 XM_005638382 XM_005638474 XM_005638566 XM_005638724 XM_005638737 XM_005638751 XM_005638752 XM_005638758 XM_005638773 XM_005638775 XM_005638780 XM_005638782 XM_005638783 XM_005638785 XM_005638863 XM_005638902 XM_005638949 XM_005638951 XM_005639049

microRNA: cfa-miR-8881
